GO term: cell periphery
Species: Homo sapiens
Database: Gene Ontology annotations
Description: The broad region around and including the plasma membrane of a cell, encompassing the cell cortex (inside the cell), the plasma membrane, and any external encapsulating structures.
Identifier: GO:0071944
Parent terms: is a cellular anatomical structure
Child terms with annotated genes: plasma membrane (5970); cell cortex (325)
Aspect: cellular component
Further genes annotated only to more specific terms: 6003
Evidence codes: IBA biological aspect of ancestor; IDA direct assay; IEA electronic annotation; IMP mutant phenotype; ISO sequence orthology; ISS sequence or structural similarity

Genes annotated directly (45):
- AGAP3 (ArfGAP with GTPase domain, ankyrin repeat and PH domain 3): located in, ISO
- ARHGEF5 (Rho guanine nucleotide exchange factor 5): located in, IDA (part of ameloblast) PMID:25911094
- ATP1B2 (ATPase Na+/K+ transporting subunit beta 2): located in, ISS (part of cerebral cortex neuron) PMID:15294280
- AXIN1 (axin 1): located in, IDA PMID:19038973
- BAX (BCL2 associated X, apoptosis regulator): colocalizes with, IDA (part of regulation of apoptotic process) PMID:21803450
- CD36 (CD36 molecule (CD36 blood group)): located in, IDA (part of ependymal cell; part of glial cell) PMID:26449856
- CIB1 (calcium and integrin binding 1): located in, IDA PMID:11756406; IDA PMID:20951827
- CIB2 (calcium and integrin binding family member 2): is active in, IBA
- CLU (clusterin): colocalizes with, IDA (part of regulation of apoptotic process) PMID:21803450
- CORO1B (coronin 1B): located in, IDA (part of vascular associated smooth muscle cell) PMID:22619279
- CTNNB1 (catenin beta 1): located in, IDA PMID:19038973
- EPPK1 (epiplakin 1): located in, IDA PMID:23398049; IEA
- EZR (ezrin): located in, IDA PMID:22291017; IDA (part of erythroid progenitor cell) PMID:25889165
- FBLIM1 (filamin binding LIM protein 1): located in, IDA (part of basal cell of epidermis) PMID:18528435
- FERMT1 (FERM domain containing kindlin 1): located in, IDA (part of basal cell of epidermis) PMID:18528435
- ITGA3 (integrin subunit alpha 3): located in, IDA PMID:24220332
- ITGB1BP1 (integrin subunit beta 1 binding protein 1): is active in, IBA | located in, IDA PMID:11919189; IEA
- KRT19 (keratin 19): located in, IDA PMID:19185580
- MAGI1 (membrane associated guanylate kinase, WW and PDZ domain containing 1): located in, IDA PMID:20298433
- MSN (moesin): located in, IDA PMID:22291017
- MYO1B (myosin IB): located in, ISS
- NHERF1 (NHERF family PDZ scaffold protein 1): located in, IDA PMID:17895247
- NKD2 (NKD inhibitor of Wnt signaling pathway 2): located in, IDA PMID:15064403
- NME2 (NME/NM23 nucleoside diphosphate kinase 2): located in, IDA PMID:11919189
- NOS1 (nitric oxide synthase 1): located in, ISS (part of cerebellar granule cell) PMID:23549614
- ODAM (odontogenic, ameloblast associated): located in, IDA (part of ameloblast) PMID:25911094
- ORAI1 (ORAI calcium release-activated calcium modulator 1): located in, IDA PMID:30573509
- PGCKA1 (PDCD10 and GCKIII kinases associated 1): located in, IDA PMID:38517886
- PHB2 (prohibitin 2): located in, IDA PMID:19906925
- PRKCE (protein kinase C epsilon): located in, ISS; IEA
- RAC3 (Rac family small GTPase 3): located in, IDA PMID:11756406
- RDX (radixin): located in, IDA PMID:22291017
- RHOA (ras homolog family member A): located in, IMP (part of ameloblast) PMID:25911094
- SLC12A2 (solute carrier family 12 member 2): located in, IDA (existence overlaps neonate stage; part of cerebral cortex neuron; part of parietal cortex; part of neuronal cell body) PMID:16227993; ISS (part of brain gray matter; part of astrocyte; part of neuronal cell body); ISS PMID:15347682
- SLC12A5 (solute carrier family 12 member 5): located in, IDA (existence overlaps juvenile stage; part of cerebral cortex neuron; part of parietal cortex; part of neuronal cell body) PMID:16227993; ISS (part of brain gray matter; part of astrocyte; part of neuronal cell body); IEA
- SLC1A1 (solute carrier family 1 member 1): located in, ISS (part of pyramidal neuron); ISS (part of CA1 field of hippocampus; part of hippocampal neuron; part of presynapse); ISS (part of endothelial cell; part of brain); IEA
- SLC24A3 (solute carrier family 24 member 3): located in, IDA (part of epithelial cell of uterus; part of endometrium epithelium) PMID:21321244; ISS (part of epithelial cell of uterus); ISS (part of distal convoluted tubule; part of female organism; adjacent to basolateral cytoplasm); IEA
- SLC2A13 (solute carrier family 2 member 13): located in, IDA (part of brain; part of thalamic complex) PMID:19607714; IEA; ISS (part of astrocyte; part of hippocampal formation) PMID:11500374
- SLC8A1 (solute carrier family 8 member A1): located in, IDA (part of epithelial cell of uterus; part of endometrium epithelium) PMID:21321244
- SMOC2 (SPARC related modular calcium binding 2): located in, IDA PMID:16774925
- SMPD2 (sphingomyelin phosphodiesterase 2): is active in, IBA
- SNORC (secondary ossification center associated regulator of chondrocyte maturation): is active in, IBA | located in, ISS; IEA
- STK26 (serine/threonine kinase 26): located in, IDA PMID:22291017
- THSD1 (thrombospondin type 1 domain containing 1): is active in, IBA
- TSPAN18 (tetraspanin 18): located in, IDA PMID:30573509

Genes annotated directly: is active in, IEA (5):
- CD2AP (CD2 associated protein)
- NPHS1 (NPHS1 adhesion molecule, nephrin)
- NPHS2 (NPHS2 stomatin family member, podocin)
- PLEC (plectin)
- TOMM20 (translocase of outer mitochondrial membrane 20)

Genes annotated directly: located in, IEA (46):
- PECAM1 (platelet and endothelial cell adhesion molecule 1)
- CHRNA2 (cholinergic receptor nicotinic alpha 2 subunit)
- ICAM2 (intercellular adhesion molecule 2)
- EPB42 (erythrocyte membrane protein band 4.2)
- VANGL2 (VANGL planar cell polarity protein 2)
- ACTG2 (actin gamma 2, smooth muscle)
- MPP1 (MAGUK p55 scaffold protein 1)
- SLC1A3 (solute carrier family 1 member 3)
- ADGRE1 (adhesion G protein-coupled receptor E1)
- EFNA5 (ephrin A5)
- NOTCH1 (notch receptor 1)
- MARK2 (microtubule affinity regulating kinase 2)
- TUBB3 (tubulin beta 3 class III)
- ITCH (itchy E3 ubiquitin protein ligase)
- NOX4 (NADPH oxidase 4)
- FUT4 (fucosyltransferase 4)
- CLDN12 (claudin 12)
- DBN1 (drebrin 1)
- CDC42 (cell division cycle 42)
- SLC24A4 (solute carrier family 24 member 4)
- CD34 (CD34 molecule)
- FYN (FYN proto-oncogene, Src family tyrosine kinase)
- SYNPO (synaptopodin)
- NID1 (nidogen 1)
- EXOC4 (exocyst complex component 4)
- ANK1 (ankyrin 1)
- SLITRK6 (SLIT and NTRK like family member 6)
- CDH5 (cadherin 5)
- PTPRC (protein tyrosine phosphatase receptor type C)
- GAP43 (growth associated protein 43)
- TACR1 (tachykinin receptor 1)
- DBNL (drebrin like)
- KRT17 (keratin 17)
- PLEKHH2 (pleckstrin homology, MyTH4 and FERM domain containing H2)
- KRT8 (keratin 8)
- INHBB (inhibin subunit beta B)
- EXOC2 (exocyst complex component 2)
- KRT14 (keratin 14)
- HFE (homeostatic iron regulator)
- EXOC8 (exocyst complex component 8)
- DLG4 (discs large MAGUK scaffold protein 4)
- CTTN (cortactin)
- LYVE1 (lymphatic vessel endothelial hyaluronan receptor 1)
- KRT18 (keratin 18)
- KDR (kinase insert domain receptor)
- MR1 (major histocompatibility complex, class I-related)
